methylation-dependent chromatin silencing
Homo sapiens, miEAA, miRPathDB GO Biological process mature

microRNAs (9):
hsa-miR-200c-3p hsa-let-7c-5p hsa-miR-200b-3p hsa-miR-92a-3p hsa-miR-152-3p hsa-miR-29a-3p hsa-miR-155-3p hsa-miR-126-3p hsa-miR-29b-3p
